Organism: Mus musculus
Source: miEAA, miRWalk GO mature

microRNAs (3):
mmu-miR-136-5p, mmu-miR-541-5p, mmu-miR-223-3p

microRNA set: GO0019787 small conjugating protein ligase activity
